Organism: Homo sapiens
Source: Enrichr library ARCHS4 TFs Coexp
Set type: genes whose expression correlates most with the named gene across public RNA-seq samples
Resource: http://amp.pharm.mssm.edu/archs4

Genes (299):
ABCA1, ABL2, AC090094.1, ACO1, ACSL4, ACTN1, ACTR3, ADAM10, ADAM17, ADAM9, ADAMTS1, ADAMTS12, ADAMTS2, ADAMTS9, ADM, AFAP1, AFF4, AGFG1, AHR, ALCAM, AMOTL2, ANO6, ANXA2, ANXA5, ARL5B,
ARSJ, ASPH, ATL3, ATP11B, ATP13A3, ATP2B1, ATP2B4, B4GALT1, BACH1, BCAR3, BMP1, BPNT2, BZW1, C2CD2, CALD1, CALU, CAPN2, CAST, CAV1, CAVIN1, CCDC80, CCND1, CD109, CD44, CD59,
CDC42EP3, CDC50A, CDH11, CHST3, CKAP4, CLIC4, CLMP, CLTC, CMTM6, COL12A1, COL1A1, COL5A1, COL5A2, COL6A1, COL6A2, COL6A3, CORO1C, CPD, CRIM1, CSGALNACT2, CSRNP1, CTNNAL1, CTNNB1, CUL4B, CXCL2,
CXCL8, CYP11A1, DAB2, DDR2, DDX3X, DENND5A, DHCR24, DKK1, DNAJC13, DOCK1, DOCK5, DPYD, DRAM1, DSE, ECE1, EHD2, EPG5, ESYT2, ETF1, EXT1, EXT2, FAM114A1, FAM180A, FAT1, FBN1,
FERMT2, FGF2, FKBP10, FKBP9, FLNA, FLNB, FN1, FNDC3B, FOSL2, FRMD6, FSTL1, FZD6, GALNT1, GALNT10, GALNT2, GBE1, GLIPR1, GNA13, GNB4, GNG12, GNS, GPX8, GRAMD1B, GREM1, HAPSTR1,
HDLBP, HEG1, HEXB, HSD11B1, HSD3B2, HSPG2, IER3, IGFBP4, IKBIP, IL13RA1, IL1R1, IL6ST, INHBA, IQGAP1, ITGA11, ITGA3, ITGA5, ITGAV, ITGB1, ITGBL1, ITPRID2, ITPRIP, ITPRIPL2, KCTD9, KDELR3,
KIRREL1, KLF10, KPNA4, KTN1, LAMB1, LAMB2, LAMC1, LAMP2, LATS2, LDLR, LGALS1, LIMA1, LMAN1, LOX, LOXL1, LOXL2, LTBP1, LTBP2, LYSMD3, MAN2A1, MCFD2, MCL1, MED13, MET, METRNL,
MICAL2, MMP14, MMP2, MOB1A, MRC2, MRO, MYH9, MYO1B, MYO1E, MYOF, NAMPTP1, NEK7, NFE2L2, NFKB1, NFKBIZ, NIBAN2, NID2, NOTCH2, NR3C1, NRP1, NT5E, NTN4, NUFIP2, OSMR, OXSR1,
PALM2AKAP2, PARVA, PCNX1, PDCD1LG2, PFKFB3, PHLDB2, PICALM, PKM, PLAUR, PLOD1, PLOD2, PNP, PPP1R15B, PTGS2, PTPN14, PTPRK, PTX3, PVR, PXDC1, PXDN, RAB23, RAD23B, RAI14, RANBP2, RASSF8,
RBMS1, RCN1, RIC1, RIPK2, RLIM, SCARB1, SDC4, SEC23A, SEC24A, SEC24D, SEMA3C, SERPINH1, SGMS2, SHC1, SLC20A1, SLC25A24, SLC38A2, SLC39A14, SLC47A1, SLC6A6, SLC7A11, SLK, SMAD3, SMARCA1, SMURF1,
SMURF2, SNAI2, SNX18, SNX9, SOCS4, SOCS5, SPARC, SRPX, SSR3, SURF4, SYDE1, SYNJ2, TAB3, TAGLN, TEAD1, TFPI2, TGFBI, THBS1, THBS2, TIPARP, TMED5, TMED7-TICAM2, TMEM200A, TNC, TNFRSF12A,
TNPO1, TPM4, TRAM1, TRAM2, TRIO, TRIP12, TUBB6, TWF1, TWSG1, TXNRD1, UGCG, UHMK1, VAMP3, VASN, VCAN, VCL, VEGFC, WDR1, WDR26, WNT5A, WWTR1, YAP1, ZBED6, ZC3H12A

Gene list: HIF1A human tf ARCHS4 coexpression
